Organism: Homo sapiens
Source: DisGeNET, all sources
Class: Sign or Symptom

Score 0.3 or more (16):
AGER, CACNA2D1, CYP17A1, GFRA1, GRM5, HMGB1, HTR2C, NTRK1, OPRM1, PRKG1, SCN9A, SCN10A, TAC1, TNF, CXCR4, GAL

Disease: Paroxysmal Nerve Pain
UMLS: C0751373
